CD81 (Homo sapiens): relations recorded in curated interaction databases

CD81 interacts with ABCA1 (IntAct) [PMID 32900848]; ABCB6 (IntAct) [PMID 32900848]; ABCC5 (IntAct) [PMID 32900848]; ACSL3 (IntAct) [PMID 32900848]; ACTB (BioGRID) [PMID 23463506]; ACTN1 (BioGRID) [PMID 23463506]; ACTN4 (BioGRID) [PMID 23463506]; ADAM10 (IntAct) [PMID 19587294, 23091066, 26686862, 32900848]; ADAM17 (IntAct) [PMID 32900848]; ADAM9 (IntAct) [PMID 32900848]; ADCY6 (IntAct) [PMID 32900848]; ADGRE5 (IntAct) [PMID 32900848]; ADGRL2 (IntAct) [PMID 32900848]; ADRA1A (IntAct/BioGRID) [PMID 28298427]; ADRB2 (BioGRID) [PMID 24561123]; AKT1 (BioGRID) [PMID 23463506]; ALCAM (IntAct/BioGRID) [PMID 30024968, 32900848]; ALYREF (BioGRID) [PMID 23463506]; ANO6 (IntAct) [PMID 32900848]; ANP32B (IntAct/BioGRID) [PMID 23463506, 32900848]; ANPEP (IntAct) [PMID 19587294, 32900848]; ANXA11 (IntAct/BioGRID) [PMID 30024968, 32900848]; ANXA4 (IntAct) [PMID 32900848]; ANXA6 (IntAct) [PMID 32900848]; ANXA7 (IntAct) [PMID 26212323].
CD81 interacts with AP3S1 (BioGRID) [PMID 35831314]; APLP2 (IntAct) [PMID 32900848]; APMAP (IntAct) [PMID 32900848]; APOA1 (IntAct/BioGRID) [PMID 30024968, 32900848]; APOE (IntAct/BioGRID) [PMID 30024968, 32900848]; AQP6 (IntAct/BioGRID) [PMID 32296183]; ASGR1 (IntAct) [PMID 32900848]; ASGR2 (IntAct) [PMID 32900848]; ATP1A1 (IntAct/BioGRID) [PMID 30024968, 32900848]; ATP1B1 (IntAct) [PMID 32900848]; ATP1B3 (IntAct) [PMID 32900848]; ATP2B1 (IntAct) [PMID 32900848]; ATP2B2 (IntAct) [PMID 32900848]; ATP2B4 (IntAct) [PMID 32900848]; ATP5F1A (BioGRID) [PMID 23463506]; ATP5PO (BioGRID) [PMID 23463506]; BANF1 (IntAct) [PMID 26212323]; BCAM (IntAct) [PMID 32900848]; BDKRB2 (IntAct/BioGRID) [PMID 28298427]; BLMH (IntAct) [PMID 32900848]; BSG (IntAct) [PMID 32900848]; BST2 (IntAct/BioGRID) [PMID 32296183]; C2orf72 (IntAct/BioGRID) [PMID 30024968, 32900848]; CA12 (IntAct) [PMID 32900848]; CADM4 (IntAct) [PMID 32900848].
CD81 interacts with CALML5 (IntAct) [PMID 26212323]; CANX (IntAct) [PMID 32900848]; CAPN5 (IntAct/BioGRID) [PMID 30024968, 32900848]; CASK (IntAct) [PMID 32900848]; CASP14 (IntAct) [PMID 26212323]; CBL (BioGRID) [PMID 30024968]; CBLB (BioGRID) [PMID 30024968]; CCDC124 (IntAct) [PMID 26212323]; CCR2 (IntAct/BioGRID) [PMID 28298427]; CCR9 (IntAct/BioGRID) [PMID 28298427]; CCT3 (BioGRID) [PMID 23463506]; CCT4 (BioGRID) [PMID 23463506]; CD151 (IntAct/BioGRID) [PMID 23091066, 30024968, 32900848]; CD19 (BioGRID/HPRD) [PMID 1383329, 7636191, 7690834, 9597125, 9804823, 14688345]; CD276 (IntAct) [PMID 32900848]; CD38 (IntAct) [PMID 32900848]; CD4 (BioGRID) [PMID 7636191]; CD44 (IntAct) [PMID 32900848]; CD46 (IntAct/BioGRID) [PMID 10741407, 30024968, 32900848]; CD53 (BioGRID/HPRD) [PMID 8816400, 9862348]; CD63 (IntAct/BioGRID/HPRD) [PMID 8630057, 9360995, 12036870, 16533950, 32900848]; CD82 (BioGRID/HPRD) [PMID 8816400, 9862348]; CD9 (IntAct/BioGRID/HPRD) [PMID 8630057, 9804823, 12036870, 20124223, 23091066, 23289620 and 2 more]; CD99 (IntAct) [PMID 32900848]; CDH17 (IntAct) [PMID 32900848].
CD81 interacts with CDH2 (IntAct) [PMID 32900848]; CDSN (IntAct) [PMID 26212323]; CEACAM1 (IntAct) [PMID 32900848]; CEMIP2 (IntAct/BioGRID) [PMID 30024968, 32900848]; CFL1 (BioGRID) [PMID 23463506]; CFL2 (BioGRID) [PMID 23463506]; CFTR (IntAct) [PMID 36012204]; CHP1 (IntAct) [PMID 32900848]; CHRM4 (IntAct/BioGRID) [PMID 28298427]; CLDN1 (IntAct) [PMID 32900848]; CLDND1 (IntAct) [PMID 32900848]; CNN2 (BioGRID) [PMID 23463506]; COA6 (IntAct) [PMID 26212323]; COL14A1 (IntAct) [PMID 26212323]; CPD (IntAct) [PMID 32900848]; CPLX4 (IntAct/BioGRID) [PMID 32296183]; CPSF6 (BioGRID) [PMID 23463506]; CR2 (BioGRID/HPRD) [PMID 1383329, 7690834, 9597125]; CRIP1 (BioGRID) [PMID 23463506]; CSNK2B (BioGRID) [PMID 21988832]; CSRP2 (IntAct) [PMID 32900848]; CSTA (IntAct) [PMID 26212323]; CTBP1 (IntAct) [PMID 31041561]; CTNNA1 (IntAct) [PMID 32900848]; CTNNB1 (IntAct) [PMID 32900848].
CD81 interacts with CTSC (BioGRID) [PMID 22939629]; CXADR (IntAct) [PMID 32900848]; CYB5R3 (IntAct) [PMID 32900848]; DACH1 (BioGRID) [PMID 35271311]; DAG1 (IntAct) [PMID 32900848]; DCBLD2 (IntAct) [PMID 32900848]; DCD (IntAct) [PMID 26212323]; DDX17 (BioGRID) [PMID 23463506]; DDX3X (BioGRID) [PMID 23463506]; DDX3Y (BioGRID) [PMID 23463506]; DDX5 (BioGRID) [PMID 23463506]; DHCR24 (IntAct) [PMID 32900848]; DHX15 (BioGRID) [PMID 23463506]; DLG5 (IntAct/BioGRID/HPRD) [PMID 16169070]; DMD (IntAct) [PMID 32900848]; DNAJC5 (IntAct) [PMID 32900848]; DSC1 (IntAct) [PMID 32900848]; DSG1 (IntAct) [PMID 26212323]; DSP (IntAct) [PMID 26212323]; DTNA (IntAct) [PMID 32900848]; EBP (IntAct/BioGRID) [PMID 32296183]; ECE1 (IntAct) [PMID 32900848]; EEF1A1 (BioGRID) [PMID 23463506]; EEF1A2 (BioGRID) [PMID 23463506]; EEF1D (BioGRID) [PMID 23463506].
CD81 interacts with EGFR (IntAct/BioGRID) [PMID 30024968, 32900848]; EIF3A (BioGRID) [PMID 23463506]; EIF3B (BioGRID) [PMID 23463506]; EIF3C (BioGRID) [PMID 23463506]; EIF3CL (BioGRID) [PMID 23463506]; EIF3E (BioGRID) [PMID 23463506]; EIF3F (BioGRID) [PMID 23463506]; EIF3G (BioGRID) [PMID 23463506]; EIF3H (BioGRID) [PMID 23463506]; EIF3I (BioGRID) [PMID 23463506]; EIF3K (BioGRID) [PMID 23463506]; EIF3L (BioGRID) [PMID 23463506]; EIF4A1 (BioGRID) [PMID 23463506]; EIF4A2 (BioGRID) [PMID 23463506]; ENPP1 (IntAct/BioGRID) [PMID 30024968, 32900848]; EPB41L2 (IntAct) [PMID 32900848]; EPHB4 (IntAct) [PMID 32900848]; ERGIC3 (IntAct/BioGRID) [PMID 32296183]; EWSR1 (BioGRID) [PMID 23463506]; F11R (IntAct/BioGRID) [PMID 30024968, 32900848]; F2RL1 (IntAct/BioGRID) [PMID 28298427]; FADS2 (IntAct) [PMID 32900848]; FAM151A (IntAct) [PMID 32900848]; FAM209A (IntAct/BioGRID) [PMID 32296183]; FAM234A (IntAct) [PMID 32900848].
CD81 interacts with FAM98B (BioGRID) [PMID 23463506]; FAU (BioGRID) [PMID 23463506]; FDFT1 (IntAct) [PMID 32900848]; FLNA (BioGRID) [PMID 23463506]; FLRT3 (IntAct) [PMID 32900848]; FUBP1 (BioGRID) [PMID 23463506]; GAPDH (BioGRID) [PMID 23463506]; GGT1 (IntAct/BioGRID) [PMID 9862348, 32900848]; GJA4 (IntAct/BioGRID) [PMID 32296183]; GJB1 (IntAct) [PMID 32900848]; GLP1R (BioGRID) [PMID 23864651, 28597972]; GNA11 (IntAct/BioGRID) [PMID 30024968, 32900848]; GNA13 (IntAct/BioGRID) [PMID 30024968, 32900848]; GNAI1 (IntAct/BioGRID) [PMID 30024968, 32900848]; GNAI2 (IntAct/BioGRID) [PMID 30024968, 32900848]; GNAI3 (IntAct/BioGRID) [PMID 30024968, 32900848]; GNAQ (IntAct) [PMID 32900848]; GNAS (IntAct/BioGRID) [PMID 30024968, 32900848]; GNB1 (IntAct/BioGRID) [PMID 30024968, 32900848, 35271311, 35831314]; GNB2 (IntAct/BioGRID) [PMID 30024968, 32900848]; GNG12 (IntAct) [PMID 32900848]; GNG2 (BioGRID) [PMID 30024968]; GNG4 (BioGRID) [PMID 30024968]; GNG5 (IntAct/BioGRID) [PMID 30024968, 32900848]; GNG7 (BioGRID) [PMID 30024968].
CD81 interacts with GOLGA7 (IntAct) [PMID 32900848]; GORAB (IntAct/BioGRID) [PMID 32296183]; GPR152 (IntAct/BioGRID) [PMID 32296183]; GPR35 (IntAct/BioGRID) [PMID 28298427]; GPX8 (IntAct/BioGRID) [PMID 32296183]; GRB2 (BioGRID) [PMID 30024968]; H1-1 (BioGRID) [PMID 23463506]; H1-2 (BioGRID) [PMID 23463506]; H1-3 (BioGRID) [PMID 23463506]; H1-4 (BioGRID) [PMID 23463506]; H2BC1 (BioGRID) [PMID 23463506]; H2BC10 (BioGRID) [PMID 23463506]; H2BC11 (BioGRID) [PMID 23463506]; H2BC12 (BioGRID) [PMID 23463506]; H2BC13 (BioGRID) [PMID 23463506]; H2BC14 (BioGRID) [PMID 23463506]; H2BC15 (BioGRID) [PMID 23463506]; H2BC17 (BioGRID) [PMID 23463506]; H2BC18 (BioGRID) [PMID 23463506]; H2BC3 (BioGRID) [PMID 23463506]; H2BC4 (BioGRID) [PMID 23463506]; H2BC5 (BioGRID) [PMID 23463506]; H2BC6 (BioGRID) [PMID 23463506]; H2BC7 (BioGRID) [PMID 23463506]; H2BC8 (BioGRID) [PMID 23463506].
CD81 interacts with H2BC9 (BioGRID) [PMID 23463506]; H3-3A (BioGRID) [PMID 23463506]; H3-3B (BioGRID) [PMID 23463506]; H3-4 (BioGRID) [PMID 23463506]; H3C1 (BioGRID) [PMID 23463506]; H3C10 (BioGRID) [PMID 23463506]; H3C11 (BioGRID) [PMID 23463506]; H3C12 (BioGRID) [PMID 23463506]; H3C13 (BioGRID) [PMID 23463506]; H3C14 (BioGRID) [PMID 23463506]; H3C15 (BioGRID) [PMID 23463506]; H3C2 (BioGRID) [PMID 23463506]; H3C3 (BioGRID) [PMID 23463506]; H3C4 (BioGRID) [PMID 23463506]; H3C6 (BioGRID) [PMID 23463506]; H3C7 (BioGRID) [PMID 23463506]; H3C8 (BioGRID) [PMID 23463506]; HIP1R (IntAct) [PMID 26212323]; HLA-A (HPRD) [PMID 8816400]; HLA-B (IntAct) [PMID 17353931]; HNRNPA1 (BioGRID) [PMID 23463506]; HNRNPA2B1 (BioGRID) [PMID 23463506]; HNRNPA3 (BioGRID) [PMID 23463506]; HNRNPD (BioGRID) [PMID 15231747, 23463506]; HNRNPH1 (BioGRID) [PMID 23463506].
CD81 interacts with HNRNPK (BioGRID) [PMID 23463506]; HNRNPM (BioGRID) [PMID 23463506]; HNRNPU (BioGRID) [PMID 23463506]; HRH1 (IntAct/BioGRID) [PMID 28298427]; HSD17B11 (IntAct) [PMID 32900848]; HTR4 (IntAct/BioGRID) [PMID 28298427]; IBTK (BioGRID) [PMID 23463506]; IFITM1 (BioGRID/HPRD) [PMID 1383329, 2398277, 9597125]; IGSF1 (IntAct) [PMID 32900848]; IGSF8 (IntAct/BioGRID/HPRD) [PMID 11673522, 32900848, 33961781]; IL1RAP (IntAct) [PMID 32900848]; IMMT (BioGRID) [PMID 23463506]; INO80B (IntAct/BioGRID/HPRD) [PMID 16169070]; INPP4A (BioGRID) [PMID 23463506]; ITGA1 (IntAct/BioGRID) [PMID 30024968, 32900848]; ITGA2 (IntAct) [PMID 32900848]; ITGA3 (HPRD) [PMID 9360995]; ITGA4 (BioGRID/HPRD) [PMID 10229664]; ITGA5 (IntAct/BioGRID) [PMID 30024968, 32900848]; ITGA6 (IntAct/BioGRID) [PMID 30024968, 32900848]; ITGAV (IntAct) [PMID 32900848]; ITGB1 (IntAct/BioGRID/HPRD) [PMID 8630057, 9360995, 10229664, 12175627, 30024968, 32900848]; ITGB5 (IntAct) [PMID 32900848]; JAG1 (IntAct) [PMID 32900848]; JAK3 (BioGRID) [PMID 21988832].
CD81 interacts with KHDRBS1 (BioGRID) [PMID 23463506]; KHSRP (BioGRID) [PMID 23463506]; KIT (BioGRID/HPRD) [PMID 12036870]; KLB (IntAct) [PMID 32900848]; LASP1 (BioGRID) [PMID 23463506]; LBR (IntAct/BioGRID) [PMID 32296183]; LHFPL5 (IntAct/BioGRID) [PMID 32296183]; LIN7A (IntAct) [PMID 32900848]; LIN7C (IntAct) [PMID 32900848]; LMNA (BioGRID) [PMID 24623722]; LRP1 (IntAct) [PMID 32900848]; LRPAP1 (IntAct) [PMID 32900848]; LRRC47 (BioGRID) [PMID 23463506]; LRRC59 (IntAct) [PMID 32900848]; LUC7L2 (BioGRID) [PMID 23463506]; LY75 (IntAct) [PMID 32900848]; MAPT (IntAct) [PMID 35063084]; MC4R (IntAct/BioGRID) [PMID 28298427]; MCEE (IntAct/BioGRID) [PMID 32296183]; MCM5 (BioGRID) [PMID 23463506]; MGRN1 (IntAct) [PMID 32900848]; MME (IntAct) [PMID 23289620]; MPZL1 (IntAct) [PMID 32900848]; MRPL16 (BioGRID) [PMID 35831314]; MRPS18B (IntAct/BioGRID) [PMID 32296183].
CD81 interacts with MS4A1 (HPRD) [PMID 8816400]; MSMO1 (IntAct) [PMID 32900848]; MSN (BioGRID) [PMID 23463506]; MTHFD1 (BioGRID) [PMID 23463506]; MYCBP2 (IntAct/BioGRID) [PMID 21653829]; MYH9 (IntAct) [PMID 26212323]; MYOC (BioGRID/HPRD) [PMID 16289162]; NAALAD2 (IntAct) [PMID 32900848]; NAMPT (BioGRID) [PMID 23463506]; NCL (BioGRID) [PMID 23463506]; NCSTN (IntAct) [PMID 32900848]; NECTIN2 (IntAct) [PMID 32900848]; NECTIN3 (IntAct) [PMID 32900848]; NEMP1 (IntAct/BioGRID) [PMID 32296183]; NONO (BioGRID) [PMID 23463506]; NPM1 (BioGRID) [PMID 23463506]; NRP1 (IntAct) [PMID 32900848]; NT5E (IntAct) [PMID 32900848]; NUDT21 (BioGRID) [PMID 23463506]; NUP210 (IntAct) [PMID 32900848]; OGDH (IntAct) [PMID 32900848]; OXTR (IntAct/BioGRID) [PMID 28298427]; PABPC1 (BioGRID) [PMID 23463506]; PALS2 (IntAct) [PMID 32900848]; PARK7 (IntAct) [PMID 32900848].
CD81 interacts with PARP1 (IntAct) [PMID 26212323]; PAXX (IntAct) [PMID 26212323]; PCBP1 (BioGRID) [PMID 23463506]; PCBP2 (BioGRID) [PMID 23463506]; PDCD4 (BioGRID) [PMID 23463506]; PDIA4 (IntAct) [PMID 26212323]; PDIA6 (BioGRID) [PMID 23463506]; PDZK1 (IntAct) [PMID 32900848]; PDZK1IP1 (IntAct/BioGRID) [PMID 32296183]; PFKP (BioGRID) [PMID 23463506]; PI4KA (HPRD) [PMID 9360995]; PINK1 (BioGRID) [PMID 35879267]; PIP4P1 (IntAct) [PMID 32900848]; PKM (BioGRID) [PMID 23463506]; PKN1 (BioGRID) [PMID 23463506]; PLD1 (IntAct) [PMID 32900848]; PLIN2 (IntAct) [PMID 32900848]; PLIN3 (IntAct) [PMID 32900848]; PLXNB2 (IntAct) [PMID 32900848]; PLXND1 (IntAct) [PMID 32900848]; PODXL2 (IntAct) [PMID 32900848]; PRKDC (IntAct) [PMID 26212323]; PROM1 (IntAct) [PMID 32900848]; PRRC2B (IntAct) [PMID 26212323]; PTGFRN (IntAct/BioGRID/HPRD) [PMID 11087758, 11278880, 19587294, 23091066, 30024968, 32900848 and 1 more].
CD81 interacts with PTPRF (IntAct) [PMID 32900848]; PVR (IntAct/BioGRID) [PMID 30024968, 32900848]; QPCTL (IntAct) [PMID 32900848]; RAB10 (IntAct) [PMID 32900848]; RAB14 (BioGRID) [PMID 35271311]; RAC2 (BioGRID) [PMID 23463506]; RACK1 (BioGRID) [PMID 23463506]; RARA (BioGRID) [PMID 23463506]; RBBP4 (BioGRID) [PMID 23463506]; RBBP6 (BioGRID/HPRD) [PMID 18851979]; RDH11 (IntAct) [PMID 32900848]; RGPD5 (BioGRID) [PMID 23463506]; RGPD6 (BioGRID) [PMID 23463506]; RHOB (IntAct/BioGRID) [PMID 30024968, 32900848]; RNF128 (HPRD) [PMID 18713730]; RNF149 (IntAct) [PMID 32900848]; RNF4 (BioGRID) [PMID 29180619]; ROBO1 (IntAct) [PMID 32900848]; RPL11 (BioGRID) [PMID 23463506]; RPL12 (BioGRID) [PMID 23463506]; RPL13 (BioGRID) [PMID 23463506]; RPL13A (IntAct) [PMID 32900848]; RPL17 (BioGRID) [PMID 23463506]; RPL22 (BioGRID) [PMID 23463506]; RPL23A (BioGRID) [PMID 23463506].
CD81 interacts with RPL24 (BioGRID) [PMID 23463506]; RPL27 (BioGRID) [PMID 23463506]; RPL27A (BioGRID) [PMID 23463506]; RPL31 (BioGRID) [PMID 23463506]; RPL35 (BioGRID) [PMID 23463506]; RPL4 (BioGRID) [PMID 23463506]; RPL5 (BioGRID) [PMID 23463506]; RPL6 (BioGRID) [PMID 23463506]; RPLP0 (BioGRID) [PMID 23463506]; RPLP2 (BioGRID) [PMID 23463506]; RPS13 (BioGRID) [PMID 23463506]; RPS14 (BioGRID) [PMID 23463506]; RPS15 (BioGRID) [PMID 23463506]; RPS16 (BioGRID) [PMID 23463506]; RPS18 (BioGRID) [PMID 23463506]; RPS19 (BioGRID) [PMID 23463506]; RPS2 (BioGRID) [PMID 23463506]; RPS23 (BioGRID) [PMID 23463506]; RPS25 (BioGRID) [PMID 23463506]; RPS27 (IntAct) [PMID 32900848]; RPS28 (BioGRID) [PMID 23463506]; RPS3 (BioGRID) [PMID 23463506]; RPS3A (BioGRID) [PMID 23463506]; RPS4X (BioGRID) [PMID 23463506]; RPS4Y1 (BioGRID) [PMID 23463506].
CD81 interacts with RPS6 (BioGRID) [PMID 23463506]; RPS8 (BioGRID) [PMID 23463506]; RPS9 (BioGRID) [PMID 23463506]; RTF1 (BioGRID) [PMID 23463506]; S100A10 (IntAct) [PMID 26212323]; S100A6 (IntAct) [PMID 32900848]; S100A7 (IntAct) [PMID 26212323]; SAMHD1 (BioGRID) [PMID 23463506]; SAR1A (IntAct/BioGRID) [PMID 32296183]; SCAMP3 (IntAct) [PMID 32900848]; SCARB1 (IntAct/BioGRID) [PMID 30024968, 32900848]; SCARB2 (IntAct) [PMID 32900848]; SDC1 (IntAct) [PMID 32900848]; SDC2 (IntAct) [PMID 32900848]; SDHAF4 (IntAct/BioGRID) [PMID 32296183]; SEMA4G (IntAct) [PMID 32900848]; SERBP1 (BioGRID) [PMID 23463506]; SERPINB9 (BioGRID) [PMID 23463506]; SET (IntAct/BioGRID) [PMID 23463506, 32900848]; SF3B3 (BioGRID) [PMID 23463506]; SFPQ (BioGRID) [PMID 23463506]; SHC1 (BioGRID/HPRD) [PMID 14676841, 30024968]; SIRPA (BioGRID) [PMID 19299420]; SLC16A1 (IntAct) [PMID 32900848]; SLC16A3 (IntAct) [PMID 32900848].
CD81 interacts with SLC16A7 (IntAct) [PMID 32900848]; SLC19A2 (IntAct) [PMID 32900848]; SLC19A3 (IntAct) [PMID 32900848]; SLC1A4 (IntAct) [PMID 32900848]; SLC1A5 (IntAct) [PMID 32900848]; SLC26A6 (IntAct/BioGRID) [PMID 32296183]; SLC29A2 (IntAct) [PMID 32900848]; SLC2A1 (IntAct) [PMID 32900848]; SLC30A1 (IntAct) [PMID 32900848]; SLC31A1 (IntAct) [PMID 32900848]; SLC38A3 (IntAct) [PMID 32900848]; SLC39A10 (IntAct) [PMID 32900848]; SLC39A14 (IntAct/BioGRID) [PMID 30024968, 32900848]; SLC39A6 (IntAct) [PMID 32900848]; SLC3A2 (IntAct/BioGRID) [PMID 30024968, 32900848]; SLC43A1 (IntAct) [PMID 32900848]; SLC44A1 (IntAct) [PMID 32900848]; SLC44A2 (IntAct) [PMID 32900848]; SLC4A7 (IntAct) [PMID 32900848]; SLC5A6 (IntAct) [PMID 32900848]; SLC6A11 (IntAct) [PMID 32900848]; SLC7A2 (IntAct) [PMID 32900848]; SNAP23 (IntAct) [PMID 32900848]; SNRPB (BioGRID) [PMID 23463506]; SNRPC (BioGRID) [PMID 23463506].
CD81 interacts with SNRPD1 (BioGRID) [PMID 23463506]; SNRPD3 (BioGRID) [PMID 23463506]; SNTB1 (IntAct) [PMID 32900848]; SPTAN1 (IntAct) [PMID 26212323]; SPTBN1 (IntAct) [PMID 26212323]; SQOR (IntAct) [PMID 32900848]; SRFBP1 (IntAct) [PMID 26212323]; SRSF3 (BioGRID) [PMID 23463506]; SRSF8 (BioGRID) [PMID 23463506]; ST6GAL1 (IntAct) [PMID 32900848]; STEAP1 (IntAct) [PMID 32900848]; STK10 (BioGRID) [PMID 23463506]; STOM (IntAct) [PMID 32900848]; STUB1 (IntAct) [PMID 32900848]; STX12 (IntAct) [PMID 32900848]; STX1A (IntAct/BioGRID) [PMID 32296183]; STX3 (IntAct) [PMID 32900848]; STX4 (IntAct) [PMID 32900848]; STX7 (IntAct) [PMID 32900848]; STXBP3 (IntAct) [PMID 32900848]; SUPT16H (BioGRID) [PMID 23463506]; SYNCRIP (BioGRID) [PMID 23463506]; SYT2 (IntAct) [PMID 32900848]; TENM2 (IntAct) [PMID 32900848]; TEX101 (IntAct/BioGRID) [PMID 30097533].
CD81 interacts with TF (IntAct/BioGRID) [PMID 30024968, 32900848]; TFR2 (BioGRID) [PMID 25635054]; TFRC (IntAct/BioGRID) [PMID 30024968, 32900848]; THAP4 (IntAct/BioGRID) [PMID 32296183]; TIMM44 (IntAct) [PMID 32900848]; TKT (IntAct) [PMID 32900848]; TM4SF1 (IntAct) [PMID 32900848]; TMEM109 (IntAct) [PMID 32900848]; TMEM200A (IntAct) [PMID 32900848]; TMEM30A (IntAct) [PMID 32900848]; TMEM97 (IntAct) [PMID 32900848]; TMPO (BioGRID) [PMID 23463506]; TMX1 (IntAct) [PMID 32900848]; TMX2 (IntAct/BioGRID) [PMID 32296183]; TNFRSF10C (BioGRID) [PMID 33961781]; TP53 (BioGRID) [PMID 32807901]; TRAF6 (IntAct) [PMID 17353931]; TREX1 (IntAct/BioGRID) [PMID 32296183]; TRIM25 (BioGRID) [PMID 29117863]; TRIM67 (BioGRID) [PMID 36215168]; TRIR (IntAct) [PMID 32900848]; TSHR (IntAct/BioGRID) [PMID 28298427]; TSPAN14 (IntAct) [PMID 32900848]; TSPAN15 (IntAct) [PMID 26686862]; TSPAN31 (BioGRID) [PMID 33961781].
CD81 interacts with TSPAN4 (BioGRID/HPRD) [PMID 9360996]; TSPAN5 (IntAct) [PMID 26686862]; TUBA1A (BioGRID) [PMID 23463506]; TUBA1B (BioGRID) [PMID 23463506]; TUBA1C (BioGRID) [PMID 23463506]; TUBA3C (BioGRID) [PMID 23463506]; TUBA3D (BioGRID) [PMID 23463506]; TUBA3E (BioGRID) [PMID 23463506]; TUBA4A (BioGRID) [PMID 23463506]; TUBA8 (BioGRID) [PMID 23463506]; TUBB (BioGRID) [PMID 23463506]; TUBB2A (BioGRID) [PMID 23463506]; TUBB2B (BioGRID) [PMID 23463506]; TUBB3 (BioGRID) [PMID 23463506]; TUBB4A (BioGRID) [PMID 23463506]; TUBB4B (BioGRID) [PMID 23463506]; TUBB6 (BioGRID) [PMID 23463506]; TUBB7P (BioGRID) [PMID 23463506]; TUBE1 (BioGRID) [PMID 23463506]; TUFM (BioGRID) [PMID 23463506]; UBXN1 (BioGRID) [PMID 23463506]; VAMP3 (IntAct/BioGRID) [PMID 32900848, 35271311]; VAMP5 (IntAct) [PMID 32900848]; VAPA (IntAct/BioGRID) [PMID 30024968]; VAPB (IntAct) [PMID 32900848].
CD81 interacts with VASN (IntAct) [PMID 32900848]; VIM (IntAct) [PMID 32900848]; VKORC1 (BioGRID) [PMID 21103663]; WARS1 (BioGRID) [PMID 23463506]; XRCC5 (IntAct) [PMID 26212323]; XRCC6 (IntAct) [PMID 26212323]; ZBTB16 (IntAct/BioGRID/HPRD) [PMID 16169070]; ZDHHC5 (IntAct) [PMID 32900848].
CD81 is in a complex with ADGRG1 (CORUM) [PMID 15004227]; GNA11 (CORUM) [PMID 15004227]; GNAQ (CORUM) [PMID 15004227]; GNB1 (CORUM) [PMID 15004227]; ITGA4 (CORUM) [PMID 10229664]; ITGB1 (CORUM) [PMID 10229664].